Organism: Homo sapiens
Source: miEAA, miRTarBase mature

microRNAs (1):
hsa-miR-26b-5p

microRNA set: GALR3
